Relations of Homo sapiens DCTD in curated interaction databases, through Pathway Commons

DCTD interacts with ACOT7 (IntAct) [PMID 32296183]; BRCA1 (BioGRID) [PMID 34591612]; CEP76 (IntAct/BioGRID/HPRD) [PMID 16189514]; CRYZ (BioGRID) [PMID 35831314]; DYNC1I2 (BioGRID) [PMID 28718761]; DYRK1A (IntAct) [PMID 35914814]; ELAVL1 (BioGRID) [PMID 19322201]; FGF12 (IntAct/BioGRID) [PMID 25416956]; FXR1 (IntAct/BioGRID) [PMID 21653829]; FXR2 (IntAct/BioGRID) [PMID 21653829, 33961781]; GORASP2 (IntAct/BioGRID) [PMID 25416956, 29892012, 32296183]; LNX1 (IntAct/BioGRID/HPRD) [PMID 16189514, 29892012]; MALSU1 (IntAct/BioGRID) [PMID 25416956, 32296183]; MT1X (BioGRID) [PMID 35831314]; NGRN (IntAct/BioGRID) [PMID 26496610]; NIF3L1 (IntAct/BioGRID) [PMID 16189514]; NUDT18 (IntAct/BioGRID/HPRD) [PMID 16189514]; NUP43 (BioGRID) [PMID 32344865]; PEBP1 (BioGRID) [PMID 35831314]; PGRMC2 (HPRD) [PMID 16189514]; PICK1 (IntAct/BioGRID) [PMID 32296183]; PITPNB (BioGRID) [PMID 35831314]; PSMA1 (IntAct/BioGRID) [PMID 32296183]; SDCBP (IntAct/BioGRID) [PMID 25416956, 32296183]; SOD2 (BioGRID) [PMID 35831314].
DCTD interacts with TPI1 (BioGRID) [PMID 35831314]; TRIM67 (BioGRID) [PMID 36215168]; TXN2 (IntAct/BioGRID) [PMID 25416956]; UBE2I (BioGRID) [PMID 32296183].